Organism: Xenopus tropicalis
Source: Alliance of Genome Resources disease annotations
Evidence codes: IEA electronic annotation

Associated genes (1):
- bmpr2 (bone morphogenetic protein receptor type II): implicated via orthology, IEA based on BMPR2 (Hsa)

Disease: pulmonary venoocclusive disease 1
A pulmonary venoocclusive disease that has material basis in heterozygous mutation in the BMPR2 gene on chromosome 2q33.
Identifier: DOID:0081268
Synonyms: pulmonary veno-occlusive disease 1; pulmonary venoocclusive disease 1, autosomal dominant; PVOD1
Parent terms: is a autosomal dominant disease; is a pulmonary venoocclusive disease
